GO term: NatB complex
Species: Bos taurus
Database: Gene Ontology annotations
Description: A conserved complex that catalyzes the transfer of an acetyl group to the N-terminal residue of a protein acceptor molecule that has a Met-Glu, Met-Asp, Met-Asn, or Met-Met N-terminus. In Saccharomyces the complex includes Nat3p and Mdm20p.
Identifier: GO:0031416
Synonyms: N-terminal acetyltransferase B complex
Parent terms: is a N-terminal protein acetyltransferase complex
Aspect: cellular component
Evidence codes: IBA biological aspect of ancestor; IEA electronic annotation

Genes annotated directly (2):
- NAA20 (N-alpha-acetyltransferase 20, NatB catalytic subunit): part of, IBA; IEA
- NAA25 (N-alpha-acetyltransferase 25, NatB auxiliary subunit): part of, IBA; IEA
